microRNA set: negative regulation of macrophage colony-stimulating factor signaling pathway (GO:1902227)
Species: Mus musculus
Database: miEAA, GO Annotations indirect mature

microRNAs (14):
- mmu-miR-10a-5p
- mmu-miR-10b-5p
- mmu-miR-1195
- mmu-miR-290a-5p
- mmu-miR-292a-5p
- mmu-miR-3082-5p
- mmu-miR-3089-5p
- mmu-miR-339-5p
- mmu-miR-34a-5p
- mmu-miR-467f
- mmu-miR-665-3p
- mmu-miR-669m-3p
- mmu-miR-706
- mmu-miR-804
